Organism: Xenopus tropicalis
Source: Alliance of Genome Resources disease annotations
Evidence codes: IEA electronic annotation

Associated genes (2):
- tbc1d24.2 (TBC1 domain family, member 24, gene 2): implicated via orthology, IEA based on sky (Dme)
- tbc1d24 (TBC1 domain family member 24): implicated via orthology, IEA based on TBC1D24 (Hsa), sky (Dme)

Disease: DOORS syndrome
A syndrome characterized by sensorineural deafness, onychodystrophy, osteodystrophy, seizures, and intellectual disability that has material basis in homozygous or compound heterozygous mutation in the TBC1D24 gene on chromosome 16p13.3.
Identifier: DOID:0111627
Synonyms: autosomal recessive deafness-onychodystrophy syndrome; brachydactyly due to absence of distal phalanges; deafness, onychodystrophy, osteodystrophy, and mental retardation syndrome; deafness, onychodystrophy, osteodystrophy, impaired intellectual development, and seizures syndrome; deafness-onychodystrophy-osteodystrophy-intellectual disability-seizures syndrome; deafness-onychodystrophy-osteodystrophy-intellectual disability syndrome
Parent terms: is a autosomal recessive disease; is a sensorineural hearing loss; is a intellectual disability; is a syndrome; is a Malformed Nails; is a Congenital Hand Deformities; is a Craniofacial Abnormalities
